# abnormal spinal nerve morphology

Organism: Mus musculus (genes given as human orthologs)
Source: Harmonizome dataset MPO Gene-Phenotype Associations
Set type: phenotype
Association: gene-phenotype associations from phenotyping studies of knockout mice
Measurement: association by various assays depending on phenotype

any structural anomaly of the any of the 31 paired peripheral nerves formed by the union of the dorsal and ventral spinal roots from each spinal cord segment (Mammalian Phenotype Ontology, MP_0001077)

Genes (86):
ADGRG6, AGTPBP1, AIRE, ALPL, ALS2, APOE, BAX, CACNA1S, CACNA2D2, CD86, CHAT, CHN1, CHRNG, CLIP3, CLP1, CUX2, DLL1, DLL3, DOCK3, DST, EBF2, ECEL1, EDNRB, EGR2, ERBB2,
ERBB3, ETV1, FIG4, FOLH1, GABBR1, GALC, GAN, GARS1, GDNF, GFRA1, GLRB, HOXA10, HOXB8, HOXD10, HOXD3, LAMA4, LARGE1, LBX1, LGI4, LMNA, LMNB1, LPAR1, LPIN1, LRP4, MECOM,
MEGF8, MTMR2, MYCBP2, NEFH, NEFL, NEFM, NFASC, NGFR, NRARP, NRDC, NRG1, NRP1, PLA2G6, PLXNA4, POU3F1, PSAP, RND3, RRM2B, RUNX3, SCARB2, SCN8A, SEMA3A, SERPINE2, SLC12A6, SLC5A3,
SMAD1, SOX10, SPTBN4, TBCE, TBX18, UNC5C, UNCX, USP14, VCL, VEGFA, VPS54

Link: http://www.informatics.jax.org/searches/Phat.cgi?id=MP:0001077
